# regulation of Golgi lumen acidification (GO:1905526)

Organism: Mus musculus
Source: miEAA, GO Annotations indirect mature

microRNAs (2):
mmu-miR-124-3p, mmu-miR-758-3p
